GO term: sodium ion import across plasma membrane
Species: Pseudomonas aeruginosa PAO1
Database: Gene Ontology annotations
Description: The directed movement of sodium ions from outside of a cell, across the plasma membrane and into the cytosol.
Identifier: GO:0098719
Synonyms: sodium import; sodium ion import into cell
Parent terms: is a sodium ion transmembrane transport; is a inorganic cation import across plasma membrane
Aspect: biological process
Evidence codes: IBA biological aspect of ancestor

Genes annotated directly (2):
- nhaP (Na+/H+ antiporter NhaP): involved in, IBA
- PA3660 (sodium/hydrogen antiporter): involved in, IBA
